# Abnormal Deep Tendon Reflex

Organism: Homo sapiens
Source: DisGeNET, curated associations
Class: Finding

Associated genes (5):
- ABAT (4-aminobutyrate aminotransferase): score 0.30; CTD; 1 papers
- CHRNB2 (cholinergic receptor nicotinic beta 2 subunit): score 0.30; CTD; 1 papers
- PMP22 (peripheral myelin protein 22): score 0.30; CTD; 1 papers
- ATXN7 (ataxin 7): score 0.30; CTD; 1 papers
- TTPA (alpha tocopherol transfer protein): score 0.30; CTD; 1 papers

UMLS: C0743002
